Pik3cd
Mus musculus, miEAA, NPInter mature

microRNAs (2):
mmu-miR-299a-5p, mmu-miR-335-5p
